Disease: autosomal dominant nonsyndromic deafness 2B
Species: Homo sapiens
Database: Rat Genome Database disease ontology annotations
Description: An autosomal dominant nonsyndromic deafness that is characterized postlingual onset in the fourth decade of life with by high frequency progressive hearing loss and has material basis in mutation in the GJB3 gene on chromosome 1p34.3.
Identifier: DOID:0110559
Synonyms: autosomal dominant deafness 2B; AUTOSOMAL DOMINANT NONSYNDROMIC HEARING LOSS 2B; DFNA2B
Parent terms: is a autosomal dominant nonsyndromic deafness
Evidence codes: EXP inferred from experiment; IAGP association of genotype and phenotype

Genes annotated directly (1):
- GJB3 (gap junction protein beta 3): EXP from CTD; IAGP from OMIM; IAGP from ClinVar PMID:16077902; 2 more
